cell cycle progression through the G2/M phase transition: normal rate
Saccharomyces cerevisiae S288C, Saccharomyces Genome Database phenotype annotations

Progression of cells from G2 phase to M phase of the mitotic cell cycle.

Genes whose perturbation gives this phenotype (2):
- PAC10 (tubulin-binding prefolding complex subunit PAC10): null, classical genetics, wild-type percentage of large-budded cells PMID:16582437
- PLP1 (Plp1p): null, classical genetics, wild-type percentage of large-budded cells PMID:16582437
